# RIC8A

Organism: Homo sapiens
Source: miEAA, NPInter precursor

microRNAs (2):
- hsa-mir-107
- hsa-mir-6838
